Organism: Schizosaccharomyces pombe
Source: Gene Ontology annotations
Aspect: biological process
Evidence codes: EXP inferred from experiment; IC inferred by curator; IDA direct assay; IMP mutant phenotype; NAS non-traceable author statement

Genes annotated directly (15):
- spc34 (DASH complex subunit Spc34): involved in, IC; NAS PMID:16079914
- dam1 (DASH complex subunit Dam1): involved in, IC; NAS PMID:16079914
- spc19 (DASH complex subunit Spc19): involved in, IC; NAS PMID:16079914
- dad1 (DASH complex subunit Dad1): involved in, IC; NAS PMID:16079914
- rec8 (meiotic cohesin complex kleisin subunit Rec8): involved in, IMP PMID:12748297; IMP (happens during meiosis I cell cycle phase) PMID:12748297; EXP PMID:16325576
- dad2 (DASH complex subunit Dad2): involved in, IC; NAS PMID:16079914
- ask1 (DASH complex subunit Ask1): involved in, IC; NAS PMID:16079914
- dad3 (DASH complex subunit Dad3): involved in, IC; NAS PMID:16079914
- dad4 (DASH complex subunit Dad4): involved in, IC; NAS PMID:16079914
- sgo1 (shugoshin Sgo1): involved in, IMP PMID:14972679
- plo1 (Polo kinase Plo1): involved in, IMP PMID:25533956
- ndc80 (protein Ndc80): involved in, IDA PMID:15728720
- moa1 (meikin): involved in, EXP PMID:16325576; IMP PMID:21979813
- dad5 (DASH complex subunit Dad5): involved in, IC; NAS PMID:16079914
- duo1 (DASH complex subunit Duo1): involved in, IC; NAS PMID:16079914

Genes annotated directly: involved in, IC (7):
mis13 spc25 nnf1 nuf2 sos7 mis12 spc24

Complexes and other annotated entities (1):
- DASH complex: involved in, NAS PMID:16079914

GO term: spindle attachment to meiosis I kinetochore
The cellular process in which spindle microtubules become physically associated with the proteins making up the kinetochore complex in meiosis I. During meiosis I sister kinetochores are lying next to each other facing the same spindle pole and monopolar attachment of the chromatid to the spindle occurs.
Identifier: GO:0051455
Synonyms: attachment of spindle microtubules to kinetochore involved in homologous chromosome segregation; attachment of spindle microtubules to kinetochore involved in meiosis I
Parent terms: is a attachment of meiotic spindle microtubules to kinetochore; part of meiotic metaphase I homologous chromosome alignment
